endosome
Homo sapiens, Harmonizome dataset LOCATE Curated Protein Localization Annotations

A membrane-bounded organelle to which materials ingested by endocytosis are delivered. (Gene Ontology, GO_0005768)

Link: http://locate.imb.uq.edu.au/searchpages/HumanGO:0005768.shtml
Set type: cellular component
Association: protein-cellular component associations from low-throughput or high-throughput protein localization assays
Measurement: association by data aggregation

Genes (331):
ABCA5 ABCA7 ABCB6 ACTN4 ADD1 ADORA3 ADRA2C ADRB2 AGAP1 AGR3 ALS2CL ANKFY1 ANKRD27 ANXA2 APBB1 APP APPL1 APPL2 ARC ARF1 ARF6 ARHGAP32 ARL2 ARRB1 ARRB2
ATG9A ATP5F1B ATP6V0A1 ATP6V0C ATP6V1A ATP6V1B2 ATP6V1E1 ATP7B BACE1 BACE2 BDKRB2 CCHCR1 CCKBR CCNA2 CD14 CD151 CD1C CD1E CD209 CD22 CD3E CD63 CD68 CD74 CD81
CHMP3 CHMP4A CHRM2 CLCN3 CLCN5 CLCN7 CLDN5 CLIP1 CLN3 CPNE1 CPNE6 CSF1R CST7 CTSE CTSL CTSS CUBN DCTN2 DGKH DIABLO DIAPH2 DLL1 DMBT1 DTNBP1 DYNC1H1
DYNC1LI1 EDNRB EEA1 EGFR EHD1 EPHX1 EPOR EPS15 EXOC5 F2R FCAMR FCGRT FLT3 GBA1 GC GGA1 GGA2 GNPNAT1 GOLM1 GPER1 GPNMB GPR143 GPR68 GRB14 GRIPAP1
GRK3 GRK4 GZMH HAP1 HLA-DMA HLA-DMB HLA-DQB2 HLA-DRA HLA-DRB1 HLA-DRB5 HTR4 IDE IFI27 IFI30 IFITM3 IGF2R IL15 IL6ST ITCH ITGAL ITGAX ITGB5 ITM2A ITSN1 ITSN2
KCNK1 LAMP1 LAMP2 LAMTOR2 LAMTOR3 LAPTM4A LAPTM4B LAT LDLR LDLRAP1 LMBR1L LNPEP LRPAP1 LRRN3 M6PR MAG MAL MARCHF2 MARCHF8 MAST3 MBTPS1 MET MMD MME MRC2
MSR1 MTMR4 MYRIP NDRG1 NEK5 NF2 NISCH NPC1 NPEPPS NRBP1 NRSN2 NTRK1 NUMB OCA2 OCIAD1 OCRL PAK1 PAM PARM1 PCDHA1 PCDHA10 PCDHA11 PCDHA12 PCDHA13 PCDHA2
PCDHA3 PCDHA4 PCDHA5 PCDHA6 PCDHA7 PCDHA8 PCDHA9 PCDHAC1 PCDHAC2 PDGFRB PI4K2B PIK3R2 PIKFYVE PLD2 PLIN3 PMEL PRKCI PRKCZ PRLR PTGFRN PTP4A2 PTP4A3 RAB11FIP1 RAB11FIP2 RAB11FIP3
RAB11FIP4 RAB11FIP5 RAB15 RAB21 RAB22A RAB23 RAB24 RAB25 RAB29 RAB31 RAB40C RAB4A RAB5A RAB5B RAB5C RAB9A RABEP1 RABEP2 RABEPK RAMP3 RAP1A RAPGEF1 RASSF9 RBM12 RBSN
RGL3 RHOJ RHOQ RND2 RNF128 RNF32 RPS6KC1 RUFY1 SCYL2 SELE SGK3 SH3KBP1 SH3TC2 SHANK1 SLA2 SLC11A1 SLC11A2 SLC30A3 SLC30A4 SLC31A2 SLC35G2 SLC39A8 SLC5A7 SLC6A3 SLC9A3
SNAP23 SNF8 SNX1 SNX12 SNX13 SNX15 SNX16 SNX17 SNX18 SNX2 SNX27 SNX3 SNX4 SNX5 SNX6 SORT1 SPG21 SPHAR SPIRE1 SPNS1 SPPL2B SPRY2 STAB1 STAM STARD3
STARD3NL STEAP1 STEAP2 STX12 STX7 STX8 SUN2 SYPL1 SYT3 SYT5 SYT7 SYT9 SYTL2 TCL1A TGOLN2 TLR6 TMEM237 TMEM9 TNKS TOLLIP TOM1 TOM1L1 TPM3 TPR TRAK1
TSHR TYRP1 UBIAD1 VAMP1 VAMP2 VAMP7 VDAC1 VLDLR VMA21 VPS11 VPS16 VPS18 VPS26A VPS28 VPS29 VPS33A VPS35 VPS36 VPS37A VPS37C VPS39 VPS45 VTI1B WDR48 WFIKKN1
YKT6 ZFYVE16 ZFYVE26 ZFYVE28 ZNRF1 ZNRF2
